Organism: Mus musculus
Source: miEAA, NPInter mature

microRNAs (1):
mmu-miR-6240

microRNA set: Cdk5rap1
